Organism: Drosophila melanogaster
Source: FlyBase gene groups

Members (18):
CG15706 CG18281 jef CG5078 CG18549 SP1173 CG12194 CG4928 Sugb Cln7 CG2121 CG11537 Cln3 CG42826 mrva CG14160 CG31663 CG17637

Gene group: Atypical solute carriers (ASLC)
Identifier: FBgg0001857
Parent terms: subgroup of Transmembrane carrier proteins (SLC)
